# Estradiol Benzoate

Organism: Homo sapiens
Source: Enrichr library IDG Drug Targets 2022
Set type: protein targets of a drug or compound
Resource: https://drugcentral.org/

Genes (11):
- ADORA3 (adenosine A3 receptor)
- ADRA2C (adrenoceptor alpha 2C)
- AR (androgen receptor)
- ESR1 (estrogen receptor 1)
- FYN (FYN proto-oncogene, Src family tyrosine kinase)
- HTR2B (5-hydroxytryptamine receptor 2B)
- NR3C1 (nuclear receptor subfamily 3 group C member 1)
- PGR (progesterone receptor)
- SHBG (sex hormone binding globulin)
- SLC6A2 (solute carrier family 6 member 2)
- SLC6A4 (solute carrier family 6 member 4)
